# TG(22:0/22:5(7Z,10Z,13Z,16Z,19Z)/20:4(8Z,11Z,14Z,17Z))

Organism: Homo sapiens
Source: Harmonizome dataset HMDB Metabolites of Enzymes
Set type: metabolite
Association: protein-metabolite associations by manual literature curation
Measurement: association by literature curation

Genes (34):
- LIPE (lipase E, hormone sensitive type)
- CEL (carboxyl ester lipase)
- APOA5 (apolipoprotein A5)
- LIPG (lipase G, endothelial type)
- LIPF (lipase F, gastric type)
- PNLIP (pancreatic lipase)
- APOA1 (apolipoprotein A1)
- CPT2 (carnitine palmitoyltransferase 2)
- MGLL (monoglyceride lipase)
- DGAT2 (diacylglycerol O-acyltransferase 2)
- CD36 (CD36 molecule (CD36 blood group))
- CETP (cholesteryl ester transfer protein)
- PNLIPRP1 (pancreatic lipase related protein 1)
- LIPC (lipase C, hepatic type)
- APOA4 (apolipoprotein A4)
- CES1 (carboxylesterase 1)
- APOC3 (apolipoprotein C3)
- DGAT1 (diacylglycerol O-acyltransferase 1)
- APOB (apolipoprotein B)
- P4HB (prolyl 4-hydroxylase subunit beta)
- MOGAT1 (monoacylglycerol O-acyltransferase 1)
- SLC27A1 (solute carrier family 27 member 1)
- LIPA (lipase A, lysosomal acid type)
- PLB1 (phospholipase B1)
- CPT1B (carnitine palmitoyltransferase 1B)
- MOGAT3 (monoacylglycerol O-acyltransferase 3)
- PNPLA3 (patatin like domain 3, 1-acylglycerol-3-phosphate O-acyltransferase)
- PNPLA4 (patatin like domain 4, phospholipase and triacylglycerol lipase)
- MTTP (microsomal triglyceride transfer protein)
- LPL (lipoprotein lipase)
- MOGAT2 (monoacylglycerol O-acyltransferase 2)
- CPT1A (carnitine palmitoyltransferase 1A)
- PNLIPRP2 (pancreatic lipase related protein 2 (gene/pseudogene))
- APOE (apolipoprotein E)

Link: http://www.hmdb.ca/metabolites/HMDB46951
